GO term: positive regulation of mesodermal cell differentiation
Species: Rattus norvegicus
Database: Gene Ontology annotations
Description: Any process that activates or increases the frequency, rate or extent of mesodermal cell differentiation.
Identifier: GO:1905772
Synonyms: positive regulation of mesoderm cell differentiation; up regulation of mesoderm cell differentiation; up regulation of mesodermal cell differentiation; up-regulation of mesoderm cell differentiation; up-regulation of mesodermal cell differentiation; upregulation of mesoderm cell differentiation
Parent terms: is a positive regulation of cell differentiation; is a regulation of mesodermal cell differentiation
Regulates: positively regulates mesodermal cell differentiation
Child terms with annotated genes: positive regulation of mesodermal cell fate specification (1)
Aspect: biological process
Evidence codes: ISO sequence orthology

Genes annotated directly (3):
- Gja1 (gap junction protein, alpha 1): involved in, ISO
- Mir150 (microRNA 150): involved in, ISO
- Mir200c (microRNA 200c): involved in, ISO

Further genes annotated to more specific terms (1):
- Wnt3a (Wnt family member 3A)
